# spondyloepimetaphyseal dysplasia, Bieganski type

Organism: Homo sapiens
Source: GenCC gene-disease validity submissions

Genes (1):
- AIFM1 (apoptosis inducing factor mitochondria associated 1): strong (x-linked, Labcorp Genetics (formerly Invitae)) PMID:28842795; supportive (x-linked, Orphanet) PMID:27102849; strong (x-linked, PanelApp Australia) PMID:28842795

Identifier: MONDO:0010275
